# Breast Cancer, Familial

Organism: Homo sapiens
Source: Harmonizome dataset DisGeNET Gene-Disease Associations
Set type: disease
Association: gene-disease associations curated from genetic association studies
Measurement: genetic association by data aggregation from genome-wide association and other genetic association studies

disease cluster belonging to disease group cancer (Genetic Association Database)

Genes (171):
PER1, KMT2A, UCHL1, POLH, COMT, MGMT, SLX4, JAK2, LMO4, SAFB2, SAFB, BACH1, RAD51, CHEK2, BRCA1, TOPBP1, GSTT1, BRAP, CHEK1, SOAT1, BCORL1, HPGDS, PRL, IGF1, PTPRG,
HIF1A, PHB1, FGFR2, MDM2, FHIT, CDKN2A, MTHFR, MUTYH, MARCHF8, KLK14, LSS, TSG101, XRCC2, LHFPL6, ERBB2, ABCB1, CXCL10, PMS2, CLDN1, RAD51D, BRCA2, EPCAM, CYP2D6, BUB1B, PALB2,
SFN, TM7SF2, AKAP13, PDLIM7, APC, ARL11, BRD7, XRCC1, CYP17A1, MSH2, MCPH1, EGFR, PPARGC1B, FANCD2, CCND2, CD24, COL11A2, MRE11, EP300, STK11, ANGPT2, RTEL1, SH3RF1, PPM1D, CYP1A1,
RAD50, GSTM1, ERCC4, AKAP10, AR, TOX3, RCC1, TP53, TEX15, AATF, MSH3, VEGFA, RASSF1, BLM, FOXP1, HSD17B2, CASP10, FANCB, CDH1, WIF1, MAST1, CLSPN, HMGA1, GSTP1, BABAM1,
FANCI, FOXC1, CYP19A1, BRIP1, TCF7L2, CCND1, KLLN, SLC67A1, GADD45A, POLQ, MLXIP, TTK, MYLIP, PER2, WRN, GEN1, MYC, TPD52, RECQL, ANGPT1, DICER1, MDM4, FANCA, ATR, BARD1,
CD44, VPS51, NBN, KRAS, CTNNB1, RECQL5, ATM, IGFBP3, RHOBTB2, UIMC1, PTEN, CT55, CAV1, PIK3CA, ESR1, XRCC3, RAD51B, MSH6, HSD17B1, MTUS1, EMSY, TLX1, NLRP2, ARHGEF28, HRAS,
PPARGC1A, ABRAXAS1, CASP8, RET, FANCL, TEK, MLH1, MSR1, FOXD3, TGFBR1, SULT1A1, NFKB1, RAD54L, PIF1, RINT1, CENPE, EXO1, RAD51C, FANCM, NHERF1, PARP1

Link: https://www.disgenet.org/browser/0/1/0/C0346153
